# PMC6385204-41419 2019 1427 MOESM1 ESM.xlsx-Diff Data Down-Annotation

Organism: Homo sapiens
Source: Enrichr library Rummagene signatures
Set type: gene sets mined from supplementary tables of open-access papers
Resource: https://rummagene.com/

Labelled down (237):
ABHD14B, ABHD16A, ACOT1, ACOT2, ACTA2, ADCK2, ADGRV1, ADSS1, AHRR, AJUBA, AKNA, AKR1C1, AKR1C2, AKR1C3, AKR1C4, ALDH4A1, ALDH6A1, AMOT, ANAPC16, APH1A, APOM, ARFGAP2, ARMCX5-GPRASP2, ARNT2, ASNS,
ASS1, ATF5, ATG13, ATRAID, BCL2L13, BEX1, BEX2, BORCS8, BTBD6, BTRC, CAND2, CBS, CCDC159, CCDC9B, CD99L2, CDT1, CEBPB, CHCHD5, CHST14, CIRBP, CNOT11, COMT, COMTD1, COQ4, CPEB1,
CTBP1, CYB561A3, CYB5R1, CYBA, DDB2, DDIT4, DDRGK1, DGCR6, DGCR6L, DHRS13, DHRS4, DHRS4L1, DHRS4L2, DMAC2L, DNAJC4, DNPH1, DPH5, DTD1, ECI1, EIF4EBP1, EIF4ENIF1, EPHX2, FAHD2A, FAHD2B, FAM228B,
FAM50A, FBXW4, FCGRT, FGGY, FIBP, FKBP10, FLCN, FOXRED2, FTH1, GAA, GBA1, GDF15, GGACT, GLB1, GPRASP2, GTPBP2, H1-0, HAUS5, HDAC6, HINT2, HLA-DMA, HMGN2, HSD17B8, HSPA1A, HSPA1B,
ID4, IDNK, IFI27, IFI27L1, IFI27L2, IL17RC, INHBE, INTS7, KLF11, KLHL22, LAMP3, LARP6, LETMD1, LGALS3BP, LIMK2, LMAN2L, LONP1, LOXL1, LRRC24, MAN1B1, MANEAL, MAPK8IP2, METTL2A, METTL2B, METTL6,
MICALL1, MOV10, MR1, MSRB2, MTA1, MTERF1, MTHFD1L, MTHFS, NAGLU, NHSL1, NICN1, NIT1, NOP53, NUPR1, OBSL1, OSCP1, PCED1A, PCK2, PCNX2, PCYOX1L, PGLS, PHGDH, PIGH, PIGS, PIGZ,
PLAT, PLEKHG4, PMM1, POLR3C, POU6F1, PPIL2, PPP1R3E, PRAF2, PRDM16, PRKAB1, PSPH, PXMP2, R3HCC1, RAB15, RAD1, RAD23A, RAD51B, RBKS, RDM1, RFXANK, RNASEH2A, RNASEH2C, RNF121, RNF157, RNF32,
RNF5, RNF7, RPL39L, RUSF1, SAP30BP, SDSL, SERPINB6, SERPINF1, SESN2, SHC2, SHMT2, SIRT5, SLC12A4, SLC16A4, SLC1A4, SLC3A2, SLC43A1, SLC7A1, SLC7A3, SPATA20, SPIN4, SQSTM1, SRD5A1, ST7L, SUMF2,
SURF1, SYNGR1, TAP1, TCEA2, TCF19, TCTA, TCTN1, TEP1, TINF2, TK1, TMEM129, TMEM14B, TMEM14C, TMEM14DP, TMEM14EP, TMEM222, TMEM268, TMEM47, TNFRSF9, TRIB3, TRIM32, TTC39A, TYK2, UBE2D2, UBE3B,
UQCRH, UQCRHL, VPS35L, WARS1, WDR13, WDR45, YBEY, ZNF235, ZNF329, ZNF346, ZSCAN18, ZSWIM7

Study: PMC6385204
